Compound: (-)-Quinpirole hydrochloride
Species: Homo sapiens
Database: DSigDB
Evidence: text mining of abstracts

Genes named with it (10):
- ADCY8 (adenylate cyclase 8): PMID 23942137, 21289600, 23799052, 21964403, 21035472, 19896900
- HTR4 (5-hydroxytryptamine receptor 4): PMID 23249525, 21979831, 21979831, 23389756, 20580787, 24928616
- PRDX2 (peroxiredoxin 2): PMID 21976045, 22490559, 23019137, 21964403, 24951854, 21242252
- REG3A (regenerating family member 3 alpha): PMID 22211865, 22490559, 23019137, 24668440, 24668440, 23624386
- SLC6A3 (solute carrier family 6 member 3): PMID 22546476, 22859862, 20523024, 20875051, 20884758, 20599592
- ACIN1 (apoptotic chromatin condensation inducer 1): PMID 20454461, 20955808, 23303055, 22262823, 20085789, 21683087
- SLC25A20 (solute carrier family 25 member 20): PMID 24005109, 24760846, 21912682, 21195752, 24201047
- TACR2 (tachykinin receptor 2): PMID 20463460, 23371490, 20080963, 22492051, 21557291, 22453353
- GCH1 (GTP cyclohydrolase 1): PMID 22692568, 21488084, 20846243, 22022452, 24753432, 24283218
- MAPK3 (mitogen-activated protein kinase 3): PMID 21812869, 22416052, 22909302, 23624386, 23952963
